smooth muscle cell proliferation (GO:0048659)
Homo sapiens, miEAA, GO Annotations indirect mature

microRNAs (1):
hsa-let-7a-5p
